Gene set: MP_INCREASED_EOSINOPHIL_CELL_NUMBER
Species: Mus musculus
Database: MSigDB 2026.2.Mm, Mammalian Phenotype Ontology
Description: greater than normal eosinophil numbers
Exact source: MP:0005011

Members (177):
3425401B19Rik, Aars2, Abcb1a, Abcg1, Abhd10, Acer1, Acsm1, Adgb, Alg1, Amelx, Ang, Apbb1ip, Asah1, Ash1l, Atp7b, Auh, Babam1, Bach2, Bcl6, Bean1, Blnk, Bmal1, Bnip1, Bod1, Bok,
Brix1, Btg1, C1qtnf7, Ccr2, Ccr3, Cd209b, Cd74, Cdc42ep5, Cimip2b, Cish, Clcn1, Clock, Cog6, Col17a1, Csf2rb, Ctse, Ctu2, Cxcr2, Dach2, Dcaf15, Dlgap2, Eddm3b, Elfn2, Elmod1, Emc4,
Fancl, Fbxl18, Fbxl19, Fbxo28, Fbxo9, Fbxw8, Foxn1, Foxp3, Fut4, Fzd1, Fzd9, Galr1, Gcnt1, Gfi1b, Gnai2, Hapln3, Hck, Hectd1, Herc1, Herc4, Herc6, Hnrnpd, Hpse, Icam1, Ifi44,
Il13, Il13ra1, Il17b, Il1rl1, Il4, Il4ra, Il5, Impact, Irag1, Itch, Itgal, Itgam, Itgb2, Kcnip1, Kdm1a, Kif5c, Klhdc7b, Kras, Krt33b, Lair1, Lat, Lcn12, Lepr, Lgals3, Lif,
Lpin3, Lta, Lyn, Macroh2a1, Man2b2, Map3k14, Mapkapk2, Mki67, Mmp9, Mpp1, Ncam2, Ncoa5, Nedd1, Nexmif, Nfatc2ip, Nkg7, Nlgn3, Nos3, Npsr1, Nsg1, Otud6a, Pan2, Pfkfb2, Pias1, Pik3cg,
Pla2g5, Plaat5, Plcl2, Ppp2r1b, Prkab2, Prkdc, Ptgdr2, Rab19, Rag1, Rap1gap, Rasal3, Rel, Relb, Rgs4, Rnf168, Rnf19b, Rnf208, Rtraf, Saxo1, Selp, Selplg, Setx, Sgce, Sharpin, Siglecf,
Sik3, Slc35c1, Slc3a1, Smc5, Spata2, Spns3, Spred1, Stat1, Tcim, Thbs1, Timd2, Tm7sf2, Tmem219, Tmub2, Tnfrsf1a, Tomm5, Tpcn2, Tph2, Treh, Tyro3, Ube2j2, Usp16, Zc3hav1l, Zfp35, Zfp474,
Zfp771, Zswim1
